myosin I binding
Candida parapsilosis CDC317, Gene Ontology annotations

Binding to a class I myosin; myosin I heavy chains are single-headed, possess tails of various lengths, and do not self-associate into bipolar filaments.

Identifier: GO:0017024
Parent terms: is a myosin binding
Aspect: molecular function
Evidence codes: IEA electronic annotation

Genes annotated directly (1):
- CPAR2_300160 (uncharacterized protein): enables, IEA
